PMC6520398-41467 2019 10148 MOESM7 ESM.xls-down gene-ENSG00000247595
Homo sapiens, Enrichr library Rummagene signatures

Study: PMC6520398
Set type: gene sets mined from supplementary tables of open-access papers
Resource: https://rummagene.com/

Labelled down (62):
ERCC6L, ALG1L2, PRC1, MCM8, KIF14, CLHC1, HMGCS1, XRCC2, FEM1A, HELLS, TFAM, GTF2H3, CENPI, GMFB, CEP295, POLQ, MICB, LSM8, MFAP3, AK6, FANCD2, ERCC8, H1-4, G2E3, ESCO2,
SMIM11, MICA, FANCM, ZDHHC17, PHLPP2, INAFM2, TBC1D31, TNPO1, KNL1, CDC7, SEMA3C, DNAJC24, FANCB, GAS2L3, GSTCD, CCDC18, H2BC11, DNA2, AP1S3, CLIP4, TWSG1, CDK1, KIF20B, H2BC13, DEPDC1,
TTK, IBTK, BRIP1, HMGCR, FAM169A, DLGAP5, STARD4, IMMP1L, ZGRF1, ITGB1BP2, CLSPN, ALG1
